# DA-0157

Organism: Homo sapiens
Source: Probes & Drugs

Targets (5):
- CYP2D6 (cytochrome P450 family 2 subfamily D member 6 (gene/pseudogene)): biochemical pActivity 5.28
- EGFR (epidermal growth factor receptor): biochemical pActivity 9.05
- EML4 (EMAP like 4): biochemical pActivity 8.91
- NPM1 (nucleophosmin 1): biochemical pActivity 8.91
- ALK (ALK receptor tyrosine kinase): biochemical pActivity 9.02
